# Malignant Childhood Neoplasm

Organism: Homo sapiens
Source: Enrichr library DisGeNET
Set type: genes associated with a disease
Resource: https://www.disgenet.org

Genes (86):
CRYZ KMT2A MSH3 RARG ABCC1 BANF1 LEPR CD6 BUB1B PIK3CB MTR CBR3 MLH1 PAX3 FOXO1 HPRT1 ESR1 CBR1 B4GALNT1 OPN1SW NQO1 TP53 PROX1-AS1 EWSR1 ALK
PCSK1 PAX7 PMS2 EZR APEX1 AURKA SMARCB1 MIR34A ARHGEF7 MMP14 CDKN2A GFI1 MYCN SHH TH LIN28B PIK3CA HMOX1 MDM2 VEGFA GPR35 MRC1 RB1 XRCC1 RAD9A
DAXX GSTT1 TPMT GFI1B ARID1A IGF2R RUNX1 BRSK1 PIK3CD PALB2 PIK3CG BRCA2 PRAF2 ERBB2 KMT5B BRCA1 RASSF1 ARID1B COMT YWHAE PTPRN2 TNF CD19 HPGDS TRBV20OR9-2
ESR2 ABCC3 THBS1 SMARCA1 ETV6 TAGLN CYP3A4 SIX1 MDM4 AMH MCM8
